Organism: Danio rerio
Source: FishEnrichr library Phenotype GeneRIF
Set type: genes linked to the term through PubMed papers that mention both

Genes (11):
- tbx2b (T-box transcription factor 2b)
- 192346
- noto (notochord homeobox)
- pitx2 (paired-like homeodomain 2)
- sox2 (SRY-box transcription factor 2)
- fgf8a (fibroblast growth factor 8a)
- bsx (brain specific homeobox)
- sema3d (sema domain, immunoglobulin domain (Ig), short basic domain, secreted, (semaphorin) 3D)
- med12 (mediator complex subunit 12)
- nrp1a (neuropilin 1a)
- sec61a1a (SEC61 translocon subunit alpha 1a)

Gene set: parapineal organ
